# JNK cascade (GO:0007254)

Organism: Drosophila melanogaster
Source: FlyEnrichr library GO Biological Process 2018
Set type: genes annotated to a Gene Ontology biological process

Genes (29):
- aop (anterior open)
- Aplip1 (APPL-interacting protein 1)
- bsk (basket)
- Btk (Bruton tyrosine kinase)
- Cdc42 (Cell division cycle 42)
- Cka (Connector of kinase to AP-1)
- cno (canoe)
- drk (downstream of receptor kinase)
- egr (eiger)
- Gadd45 (Growth arrest and DNA damage-inducible 45)
- hep (hemipterous)
- hppy (happyhour)
- Jra (Jun-related antigen)
- kay (kayak)
- Mkk4 (MAP kinase kinase 4)
- msn (misshapen)
- Mtl (Mig-2-like)
- Pak (p21-activated kinase)
- puc (puckered)
- pyd (polychaetoid)
- Rac1 (Rac1)
- Rac2 (Rac2)
- Shark (SH2 ankyrin repeat kinase)
- slpr (slipper)
- Src42A (Src oncogene at 42A)
- Src64B (Src oncogene at 64B)
- syd (sunday driver)
- Tak1 (TGF-beta activated kinase 1)
- Takl1 (Tak1-like 1)
